neutropenia
Homo sapiens, DISEASES (Jensen lab), knowledge channel; confidence from 1 to 5

A decrease in the number of NEUTROPHILS found in the blood.

Identifier: DOID:1227
Synonyms: DECREASED TOTAL NEUTROPHIL COUNT; neutropenias
Parent terms: is a agranulocytosis
Child terms with annotated genes: severe congenital neutropenia (9); poikiloderma with neutropenia (1); 3-methylglutaconic aciduria type 7 (1); cyclic hematopoiesis (1)

Genes annotated directly: confidence 5, MedlinePlus (9):
- CSF3R (colony stimulating factor 3 receptor)
- ELANE (elastase, neutrophil expressed)
- G6PC3 (glucose-6-phosphatase catalytic subunit 3)
- GFI1 (growth factor independent 1 transcriptional repressor)
- HAX1 (HCLS1 associated protein X-1)
- JAGN1 (jagunal vesicle mediated transporter 1)
- TCIRG1 (T cell immune regulator 1, ATPase H+ transporting V0 subunit a3)
- VPS45 (vacuolar protein sorting 45 homolog)
- WAS (WASP actin nucleation promoting factor)

Further genes annotated to more specific terms (2):
CLPB, USB1
